El Hayek-Chahrour neurodevelopmental syndrome
Homo sapiens, Rat Genome Database disease ontology annotations

This is a disease characterized by absent speech, impaired intellectual development, and autism.

Identifier: DOID:9006059
Synonyms: El Hayek-Chahrour neurodevelopmental disorder; KDM5A-related condition; NEDEHC; neurodevelopmental disorder with absent speech, impaired intellectual development, and autism
Parent terms: is a Neurodevelopmental Disorders
Evidence codes: IAGP association of genotype and phenotype

Genes annotated directly (1):
- KDM5A (lysine demethylase 5A): IAGP from ClinVar; IAGP from OMIM; IAGP from ClinVar PMID:16199547; 2 more
